# regulation of mRNA processing

Organism: Homo sapiens
Source: miEAA, miRPathDB GO Biological process mature

microRNAs (33):
hsa-miR-218-5p hsa-miR-548n hsa-miR-92a-3p hsa-miR-186-5p hsa-miR-1-3p hsa-miR-4638-3p hsa-miR-503-5p hsa-let-7b-5p hsa-miR-649 hsa-miR-877-5p hsa-miR-378e hsa-miR-877-3p hsa-miR-422a hsa-miR-16-5p hsa-miR-15b-5p hsa-miR-378f hsa-miR-324-3p hsa-miR-378i hsa-miR-378d hsa-miR-30a-3p hsa-miR-1296-5p hsa-miR-15a-5p hsa-miR-497-5p hsa-miR-646 hsa-miR-378h
hsa-miR-6881-5p hsa-miR-378a-3p hsa-miR-615-3p hsa-miR-378c hsa-miR-424-5p hsa-miR-378b hsa-miR-6838-5p hsa-miR-195-5p
